# CUCCAUU

Organism: Homo sapiens
Source: miEAA, miRBase Seed family mature

microRNAs (1):
- hsa-miR-136-5p
